# GO0006972 hyperosmotic response

Organism: Mus musculus
Source: miEAA, miRWalk GO mature

microRNAs (6):
mmu-miR-124-3p, mmu-miR-136-5p, mmu-miR-15a-5p, mmu-miR-223-3p, mmu-miR-324-3p, mmu-miR-362-5p
